Set: Maple syrup urine disease
Species: Homo sapiens
Database: Enrichr library Rare Diseases GeneRIF ARCHS4 Predictions
Set type: genes associated with a disease
Resource: https://www.ncbi.nlm.nih.gov/gene/about-generif

Genes (200):
XPO5, TRAP1, HBS1L, RRM1, NAA50, NARS1, LARS1, CREG1, ACADM, ESRRAP2, SRSF11, PAICS, BZW1, EIF3M, FMC1-LUC7L2, CCT8, ACACA, IBTK, HSDL2, CHP1, HEATR1, PSMC2, NUP205, GOT2, APEH,
ZSCAN1, SLC31A1, PPAT, MRPS27, MAN2A1, CCT3, CSE1L, AIMP2, GTPBP4, ETFA, MCM4, POLR2B, TARS1, PRKDC, PDIA6, ACO1, TMED2, PUS7, PCCB, HNRNPC, ILF2, CMTM8, IDH1, GLO1, LYPLA1,
WDR36, SUCLG2, N4BP2L1, GTF3C3, LACTB2, ATP5PB, ALDH9A1, EXO1, RAD17P1, MCFD2, DDX21, ACAA2, PPP2R1B, MCCC2, WDR3, USO1, PRDX3, GART, CAPZA2, NDC1, SF3A3, NDUFS2, ZFR, NDUFV2, IMMT,
NDUFS1, DAP3, ALAS1, TMEM38B, MAGEA3, OCM, SDHD, UQCRC2, FANCI, ACAT1, IDH3A, MAGT1, SLC25A5, COPS5, ATP8B4, YARS1, PLSCR4, LRRC70, RPF2, G3BP1, DLAT, SDHB, SLC25A13, DARS2, MDH2,
RP3-395C13.1, GSR, HNRNPF, ECHS1, CCNC, COPS3, APOC1, CCDC47, UBE3C, IARS2, CEP20, SRSF2, HSP90AB1, CS, GARS1, RARS1, IMPACT, CPSF2, ETF1, MRPL37, HLTF, LARP4, CNBP, HSD17B4, ABCE1,
IARS1, HIGD1A, NAB1, NPM1, HTR6, CCT4, PMPCA, STIP1, DKC1, NUP155, NONO, PSMG1, BMS1, MTHFD1, MDH1, UQCRC1, FH, TMBIM6, LDHD, MPP7, PDHA1, HADHA, GDI2, HADHB, PHYH,
CMBL, XPOT, ATP5F1B, PRDX1, EIF4B, MPC2, AHCY, EIF2S3, CTD-2544L4.1, CCT7, BTBD1, GFM1, RPN1, RAD17, SORD, EIF2A, ATP5F1C, CCT5, IMPDH2, GHITM, COPB1, TSR1, EPRS1, NCAPG2, NCAPD3,
UGP2, SCML2, EIF2S1, CCT6A, AK2, ANAPC13, CYCS, AIFM1, VDAC1, SHMT1, VDAC2, CCDC73, XRCC6, ATP5F1A, TFRC, UTP20, HSPA9, LRPPRC, SPR, AFG3L2, LDHB, CANX, EIF3I, HSPD1, MBLAC2
